Organism: Homo sapiens
Source: GenCC gene-disease validity submissions

Genes (1):
- HGF (hepatocyte growth factor): limited (autosomal recessive, Ambry Genetics); strong (autosomal recessive, Labcorp Genetics (formerly Invitae)) PMID:249906 PMID:251328; limited (autosomal recessive, G2P) PMID:19576567; strong (autosomal recessive, PanelApp Australia) PMID:19576567 PMID:38676400

Disease: autosomal recessive nonsyndromic hearing loss 39
Identifier: MONDO:0012003
